Organism: Homo sapiens
Source: Enrichr library Elsevier Pathway Collection
Set type: genes taking part in a curated pathway
Resource: http://www.transgene.ru/disease-pathways/

Genes (44):
ABL1, ACAA1, AKT1, ARF6, BRAF, CASP9, CDC42, EGFR, FDFT1, FOS, GOLGA7, HRAS, ICMT, INSR, JUN, LYPLA1, LYPLA2, MAP2K1, MAP3K5, MAPK8, MAPKAP1, NF1, PDPK1, PGGT1B, PLCE1,
PPT1, RALA, RALBP1, RALGDS, RASA1, RASA2, RASGRF1, RASGRF2, RASGRP1, RASGRP3, RASGRP4, RASSF1, RCE1, RELA, RGS14, RIN1, SOS1, SOS2, ZDHHC9

Gene set: HRAS Signaling
